Organism: Bos taurus
Source: Gene Ontology annotations
Aspect: biological process
Evidence codes: IEA electronic annotation; ISS sequence or structural similarity

Genes annotated directly (2):
- RAPGEF2 (Rap guanine nucleotide exchange factor 2): involved in, ISS
- NTRK2 (neurotrophic receptor tyrosine kinase 2): involved in, IEA

GO term: brain-derived neurotrophic factor receptor signaling pathway
The series of molecular signals generated as a consequence of a brain-derived neurotrophic factor receptor binding to one of its physiological ligands.
Identifier: GO:0031547
Synonyms: BDNF receptor signaling pathway; BDNF signalling pathway; brain-derived neurotrophic factor receptor signalling pathway
Parent terms: is a cell surface receptor protein tyrosine kinase signaling pathway
